Organism: Homo sapiens
Source: miEAA, NPInter mature

microRNAs (5):
hsa-miR-370-3p, hsa-miR-139-3p, hsa-miR-6893-3p, hsa-miR-532-3p, hsa-miR-425-5p

microRNA set: NONHSAG004977
